# RAJI

Organism: Homo sapiens
Source: Harmonizome dataset CCLE Cell Line Gene Expression Profiles
Set type: cell line
Association: gene-cell line associations by differential expression of gene across cell lines
Measurement: gene expression by microarray

High expression (657):
IQCF5, ZNF843, GARIN5B, UMOD, PRSS55, DNAJC8, STKLD1, OTUD4, ESRRA, LOC100506258, LRRC72, DNAJC11, DDI1, S1PR2, METTL17, TTLL11, WDR4, MTO1, LOC100506016, HIPK4, CCDC54, PPP1R8, LARS2, RITA1, PLA2G2E,
GHRHR, NEURL4, CYLC2, MTFP1, SRM, KCND3, NOL9, IGHV1-69, TUFM, EYA3, MGC27382, PRPS1L1, HNRNPC, METTL21C, DUT, KLHL18, SNHG4, IGLV9-49, POLR1A, LOC100507513, SNORA64, HLA-DPB1, PCBP1-AS1, MRPL4, C3orf49,
P2RX5, SLC2A5, TLR10, SERPINA9, TMEM174, ATAD3B, PKDREJ, UBIAD1, LOC285692, OR7A17, LIPE, CPO, POLR1E, TRAV25, SLC35G3, THAP3, IGHM, RLN3, TBC1D21, CENPM, CYP11B1, SENP6, SPATA31E1, DYNLT2, LOC100505870,
DNAJB8, COX7A2, MIR3682, RANGRF, POLR2E, PARK7, SPMIP10, CD27, NKAIN3, SNHG3, SNAPC4, ING5, ASB13, DEFB129, PROKR2, IDH3A, FCRL4, FGR, MAPT-AS1, SEMG2, CST9L, LOC339166, ZNF831, IL25, ZNF142,
PUS10, IFI30, MFNG, LIAS, ASIC5, ADAD2, FBXO39, GUCY2D, GAB4, ACOD1, LINC02875, SLC13A1, RPUSD2, ZIM3, CST11, RSPO1, OR6W1P, TLR9, FCRL3, LIFR-AS1, ECE2, HRH2, PPIF, SLIRP-OT1, DFFA,
CPNE5, IGLV4-60, DNAJA3, AQP2, SNORA61, SNX22, PNP, ZNF37BP, DDX3Y, TEDC2, VAMP1, CLUH, TSSK1B, SUPT16H, LOC284950, SH3TC1, TAP2, SUGT1P3, RPS27A, SDHAF1, IGHV3-7, ATAD3A, C10orf62, IGLV6-57, LRRC56,
SNHG12, GRHPR, QPCTL, ZNF598, DHX34, SLC9C2, SLC25A19, SLC22A7, TAMM41, WDR18, SCN10A, PNRC2, GPN2, DHX37, APTX, SPPL2C, ZPBP2, IMP4, METTL3, OR1G1, GPATCH3, FAM241A, FLJ20712, TMEM201, LOC100507506,
PPARGC1B, BCL2L11, ICOSLG, MYOD1, CCDC196, PIF1, CEMP1, TRAV16, RPIA, ADRB3, MRPL20, CNOT9, IDI2, PEX5, PRSS54, CELA3A, FASTKD3, C8A, PANK4, ABI3, OR8D1, TAS2R14, GEMIN4, DESI1, CD84,
GRM6, NSMCE4A, PRDM2, SEC14L3, OR1D2, NDUFAF6, POU5F2, DDX54, FGD2, KRTAP17-1, LRRC71, SNORA68, FLJ31356, LOC100506351, CDR1, POLR3K, GOLGA6L2, TOE1, NLRP14, C22orf42, ADSL, CTRL, OR2F2, FAM76A, TDRD6,
FBXO41, CR2, MAMDC4, LYRM7, LOC154872, LINC00330, LRTM1, RNASEH1, NLRP4, ANAPC4, NAPSB, CCL22, PRDM9, HLA-DOA, GON7, VNN2, NPAP1, ADM5, PGK2, MIIP, PEX5L-AS2, INGX, OGG1, NT5C1B, TUSC2,
OR10C1, TFB1M, KNG1, CD207, MLH1, WDR77, GNGT2, CCDC18, GTPBP3, MRPS31, RXFP3, ROCK1, MED26, CYP2E1, SLC25A27, NPM3, ABCG8, DDX31, UBE2J1, TSHB, GGA2, KCNN3, C8orf74, LBX1, SYVN1,
SUPV3L1, SDF2L1, TMEM186, DNMT1, L3MBTL2, ZNF593, FREY1, TRIM61, GLRA1, MCOLN2, METAP2, IZUMO4, TRAV27, LOC339874, IGKV1D-8, WRAP73, MRPL34, IDI2-AS1, SLC25A46, HAUS8, CYP7A1, MYBPC3, BPNT1, L2HGDH, IGLV3-25,
ZBTB17, CXCR5, PRDM11, PRAMEF11, LINC00051, FGF23, E2F4, IGHV4-31, ZNF589, DEFB123, PCGEM1, PAPOLB, LOC285768, ANKRD36BP2, DTHD1, BAG1, SOX14, TEX12, ZDHHC14, APOF, TRABD, TWNK, CD80, GCSAM, YTHDF2,
CXCL9, FAM216A, TAAR9, RGS13, EIF1AY, PDCD2, RASSF6, NAA38, TRPC7, NDUFAF7, SPEF1, NPY4R, ENO1, TRMT61A, CBARP, HOMEZ, MYOZ1, STRBP, KRT79, ATP4A, ODC1, IL27, SMCR5, SPIC, NLRP8,
LOC100505549, LINC00487, RHOH, NCR2, FOLR2, PMPCA, TAF6L, GATB, LOC285593, AICDA, HLA-DOB, TCP1, ZMYND19, RRP8, KRTAP3-2, DENND4A, EIF3J, ASMTL, ADGRF3, ATP5MC1, OPRM1, RNASE11, MANF, PCARE, TBC1D22A,
TCL6, RPP14, OR1J2, NOL6, CIB4, SUSD3, BMP2K, USP48, ASPHD2, TCAP, CYP2A13, FAM47A, RABEPK, AIM2, POLQ, BCS1L, FKSG29, EIF4G3, LINC00290, SCGB1C1, TAS2R7, PBOV1, ELL3, SPATA42, DCST1,
TRMU, RASGRP3, PRMT1, ADAMDEC1, BRWD1-AS1, ZBTB24, TRMT10A, PTCD2, GINS3, TAAR5, REC114, HASPIN, AANAT, TRAV40, SS18L2, E2F5, FANCA, CHCHD4, BCL7A, LOC645188, DLGAP2, NOVA2, POLR1B, LECT2, CHRNA6,
KCNIP2, NPVF, SLC25A33, ABCG4, WFDC11, TICAM1, TSSK6, C16orf82, RNF144B, SPEM1, USP49, LOC100507424, SLC2A4, FKBP11, MAST2, AURKAIP1, ME2, BFSP2, FBXO10, DEFB126, BCL2L10, RNF4, MCAT, TASOR2, IGSF6,
TRAV10, ATXN7L2, NPHS1, DKFZp451B082, R3HCC1L, TRMT44, ZSCAN32, CRHR2, ZMYND15, SURF6, POLR1C, LOC100505622, CBLN4, EXOSC7, NUP188, OR2H2, CPS1-IT1, RNF34, RNF126, POLR3B, LRRC14, SP7, WDFY4, CD19, ITFG2,
CYP39A1, APOBEC3D, LSM10, LINC00158, LRRK1, SLC24A2, LRFN2, MPV17L2, SDHB, NRAP, DCTPP1, PES1, PWP2, UTP3, LYAR, CHRNA10, CSKMT, SWAP70, MFN2, MRPS25, RBM17, SAMM50, GFOD1, ABCB11, CD79B,
CCL17, NLRP11, EEF1A1, ZFAND4, DPH7, NOP2, SLC10A2, EDRF1, CCDC83, LOC100506175, IRGC, ASB17, POLR3G, HLA-DMB, MMAA, FCRL2, GPATCH4, CRIP3, CCL21, ELSPBP1, AFG3L1P, GH1, PPIL1, H4C13, LILRA5,
ITPRID1, CRHR1, LOC100289092, RUNX3, PMPCB, BCL6, SYMPK, ABCB8, GABRQ, SRSF10, ALDOB, APOA5, SOX21, ZCCHC2, ARRDC1-AS1, SPRING1, MAGOHB, IGKC, AAMP, INTS11, ORAI2, AMD1, H1-7, TBX4, MCM6,
RAB40A, ASZ1, SETD2, FSCB, CCDC51, TSFM, PCDHGA11, TRAV39, BPIFA1, TMED8, SPINK2, OCLM, PRRG3, UMODL1-AS1, SLC25A47, OGFOD1, MGAT3, DCLK3, LTB4R2, IGHV3-23, KDM8, OR4N4, CD83, CHRNA4, SPIB,
PRPF40A, RBM45, COG2, SELL, ADCY8, UBAP1L, STAP1, NHP2, BDH1, CMTM1, AKAIN1, GCGR, LOC441025, BMP8A, SRSF2, GUCA1A, CCDC27, SLITRK2, USP36, RABGAP1L, SNORD104, DCST2, GRAP, LINC00309, CENPS,
LOC100507560, ADAMTS10, AFMID, DMRTB1, ZNF696, ADGRF2P, LRTM3, VWA3B, DNAJA2, OPRL1, LCE1B, TIMM44, NR6A1, KLRG1, TFEB, PRM1, SH2B2, RAD17, LOC100506406, GRPEL1, CETP, NADK, CPLANE2, SMYD4, ANKLE1,
NEK8, G6PC1, MAP3K19, CACNG3, DNMT3L, ZC3H12D, PKD2L1, PFAS, ERICH4, RBM19, CCDC138, CLEC16A, FCER2, TLR1, TFAM, RABEP2, LOC401324, NEU2, CTXN3, CPSF4, ZBTB32, DDX20, VNN3P, FCN2, KCNK13,
FCRLA, MS4A15, ARFRP1, LOC400692, PVRIG, AHSP, KHDC1

Low expression (199):
CLTB, HEBP2, QDPR, CFAP161, PANX1, ZNF224, H1-10, ZDHHC9, RAB27A, HMGN3, KIRREL2, TFG, CPD, TMEM106B, ABHD10, LRP6, ZBED3, CRTC3, PPT2, YIPF6, GIPC1, TRDV3, WSB2, BCAS3, SLC35F6,
PCYOX1, SYNJ2BP, ZMYND11, HNRNPLL, RALB, EIF2AK4, SPATA20, ATRN, SDHC, ZNF780A, EIF2AK2, RFESD, DUSP3, IL10RB, DLG5, STK3, TOR1AIP1, PEG3, SUOX, LATS2, GTF2IRD1, ACP2, PLEKHA5, MIMS2, PIGY,
ANKRD50, YES1, ZNF362, CHML, GNS, CDK2AP1, CHPT1, STAT1, CYFIP1, TMEM185B, PINK1, ZNF416, ZNF280D, ENC1, SLC38A2, PCBD1, ELL2, ZNF302, ZNF227, PHYH, SERINC1, PSEN1, LIMD1, RAB40B, HOMER1,
SELENOW, ZNF74, ACVR1, SPRED2, ZNF226, CTSB, CBR1, REEP3, MAP2K5, APH1B, ITM2C, CD63, GNPDA1, OCRL, SNX9, ITM2B, MTERF2, CEBPD, AGAP1, FNIP2, DCTN4, TP53BP2, UXS1, TPM1, AGGF1,
TBC1D15, PRELID2, KCNH7, CEP170B, APP, SCARB2, TTYH3, VPS37B, ANKRD30B, ZNF329, SPRY4, DENND5A, NEIL2, SNX24, YIPF5, RNF130, PXYLP1, SLC25A24, LY6E, THAP10, FUCA2, IL5, BMAL1, TRAF3IP2, SLC49A4,
PEDS1, ZNF155, C17orf100, ACTN1, VEZF1, ADGRL1, SCAPER, PLOD3, MACF1, HBP1, H1-0, CDIN1, PPID, ANO6, ARMC2, TMEM187, SCGB1D1, LACTB2, ZSWIM6, ZNF222, LRFN3, NKAP, TCEAL8, STARD10, VSIG10,
ZNRF3, CRY1, ACSS2, ZNF419, GSTA3, TUFT1, TBC1D20, SPR, CTNNA1, GOLM1, SMIM15, IRF2BP2, WFDC10A, STAT3, FAH, GNG12, RDX, IRF2BPL, ADD1, CPT1A, HEXB, RNF2, TRIM45, ZNF211, CCL2,
INPP5J, RTN4, MIGA1, RNF11, OPTN, IFT54, CLDN12, AHDC1, UNC13B, HSPA4L, ZNF354C, SMIM3, RELL1, CPNE2, ZSCAN31, SPHAR, IFTAP, LOC100129550, TMCO1, DBN1, EPS8, ADAM10, S100A6, IRX4
